Organism: Homo sapiens
Source: Harmonizome dataset GO Biological Process Annotations 2023
Set type: biological process
Association: gene-biological process associations from curated gene annotations
Measurement: association by literature curation

Genes (193):
AMFR, ANAPC11, ANKIB1, AREL1, ARIH1, ARIH2, ARK2N, ARRB1, ARRDC1, ASB2, ATXN3, BAG6, BFAR, BTRC, CBL, CBLC, CCAR1, CDC23, CDC34, CHFR, CNOT4, COPS3, CUL3, DCST1, DDB1,
DTX3L, ELOC, FBXL14, FBXL4, FBXL7, FBXO10, FBXO11, FBXO21, FBXO22, FBXO45, FBXO7, FBXO8, FBXW4, FEM1A, FEM1C, GET4, HACE1, HERC3, HERC4, HERC5, HERC6, HERPUD1, ISG15, ITCH, KCTD10,
KCTD21, KCTD6, KEAP1, KLHL15, KLHL22, KLHL25, KLHL3, KLHL8, LNX1, LONP1, MARVELD3, MDM2, MIB1, MKRN2, MYLIP, NAE1, NDFIP1, NDFIP2, NEDD4, NEDD4L, NEDD8, NPLOC4, NTAN1, NUB1, OS9,
PCYOX1, PCYOX1L, PINK1, PPP1R11, PRKN, PSMC2, PSMD11, PSMD13, PSMD14, PSMD3, PSMD9, PSMF1, RBBP6, RBX1, RC3H1, RC3H2, RCHY1, RFFL, RLIM, RNF11, RNF114, RNF125, RNF126, RNF128, RNF13,
RNF130, RNF133, RNF14, RNF144A, RNF144B, RNF146, RNF148, RNF149, RNF150, RNF166, RNF167, RNF168, RNF185, RNF19A, RNF19B, RNF20, RNF213, RNF215, RNF217, RNF25, RNF26, RNF34, RNF40, RNF43, RNF5,
RNF6, RNF7, RNF8, RPGR, RPS27A, RPS27AP5, SIAH1, SIAH2, SMURF1, SMURF2, SPSB1, SPSB2, SPSB4, SQSTM1, STUB1, SYVN1, TAF1, TNFSF13B, TOLLIP, TOPORS, TRIM25, TRIM31, TRIM32, TRIP12, TRPC4AP,
TTC3, UBA1, UBA52, UBA6, UBB, UBD, UBE2A, UBE2B, UBE2C, UBE2D1, UBE2D2, UBE2D3, UBE2D4, UBE2E1, UBE2G1, UBE2G2, UBE2H, UBE2I, UBE2K, UBE2L3, UBE2L5, UBE2L6, UBE2R2, UBE2S, UBE3B,
UBE3C, UBE4A, UBE4B, UBL4A, UBL7, UBQLN3, UBQLN4, UBQLNL, UBR3, UBR4, UFD1, UHRF1, USP33, WDR81, WDR91, XBP1, ZNRF3, ZNRF4

Gene set: modification-dependent protein catabolic process
The chemical reactions and pathways resulting in the breakdown of a protein or peptide by hydrolysis of its peptide bonds, initiated by the covalent modification of the target protein. (Gene Ontology, GO_0019941)
Link: http://amigo.geneontology.org/amigo/term/GO_0019941
